ZNF506 (zinc finger protein 506)
Homo sapiens, ChEA3 tissue library, brain

Content: genes co-expressed with the factor in samples of this tissue

Co-expressed genes (300):
TMEM212, KLRD1, RP11-528A10.2, CYP3A5, KCNK6, CYSLTR1, HNRNPA1P54, MPV17L, KYNU, ZC3H11D, MYLK3, NIBAN3, TOGARAM2, HTN1, AC159540.14, WDPCP, ZNF793, CCDC122, IKZF3, ADAMTSL3, CCDC125, FRK, CTC-463N11.1, C4BPB, HELB,
REXO1L1P, SULT1B1, ZNF26, RASEF, MTO1, ACOT11, FAM228B, TCAF2, CFLAR, POLR2J3, CFAP54, KCNE4, CPLX4, CHST12, RP11-10O17.1, C5AR2, LINC02898, PDE6A, RPS6KA5, CFAP69, TMEM236, XAF1, ZBTB8B, INTU, CNKSR3,
TMEM45A, ASB3, FAM241A, FCRL5, ANXA13, TBC1D8B, SPTLC3, OLA1P3, FBXO15, CA5A, SLC35A3, MIPOL1, TRIM66, TCF23, SHISA9, RPAP2, ABCA9, TPH2, ELAPOR2, TMEM182, ASTN2, ADAM32, SPN, ZNF471, PARP15,
TLCD2, NOPCHAP1, GLB1L3, RP11-307A17.2, GBP4, ADGRF1, SPATA6L, ZNF493, HLA-DQA1, RP5-1000K24.2, SFT2D2, TRIM72, ANKLE1, RP11-153M7.3, DDX18P1, ZNF383, WTIP, MORC4, TSPAN10, SLFN12L, FSIP2, ZNF556, KPNA5, SAG, TNFRSF9,
FCN1, CLN5, ANKRD36, ANKRD36BP2, ARHGAP15, ACSM2A, PCDHA4, POTEC, TNRC6B, NEDD4, OR7E126P, CCDC169, BLOC1S6, PTPN6, REL, SLC25A16, HCAR1, AL023806.1, CYP1A2, LCLAT1, TRIM73, C4orf36, ENPP7P12, KCNA7, BSND,
EPPIN, KIAA1328, SERPINA10, ADH4, TIGD1, RP11-124L9.2, ATP10B, PGBD4, AMD1P4, LRRC37A2, ANKRD36C, ZNF562, STK3, AC008072.1, ZNF486, MEFV, ZNF431, ZNF774, GSTO2, MR1, L2HGDH, KIR3DX1, SCIN, RDH16, CSPG4P12,
ANKRD36B, ODF2L, GADL1, ZNF665, SLC25A45, ZNF382, TRAPPC3L, INO80C, ADGRD2, GALR1, ANKS4B, ADGRE2, PKD1L2, ABCA6, OPHN1, ZNF891, MARCKSL1P2, CFAP221, RP11-455G16.1, SPINK9, SGK3, LDHAL6CP, ZNF969P, SNX29P2, FAM110D,
UGT2A1, ZNF587, ZNG1C, USHBP1, RP11-536C10.3, C16orf54, ZNF554, POU2AF1, CTCFL, SLC27A5, SACK1F, TSLIG3C, LHFPL5, LDLRAD1, CYB5R5, C2orf81, AGO3, TECRL, RP11-568K15.1, EFCAB3, AKR1B15, SH2D3A, CYP4F8, CATSPERB, SPIB,
ZNF713, PGM5P2, ZSCAN30, ORC6, RNF125, GSG1, HTN3, RP3-449O17.1, CFAP97D1, ABCC9, USP8, ZC3H12D, TMPRSS11B, F2RL3, ZNF333, ATP9B, RGPD5, CA5B, HSD17B2, CFP, ZBTB25, GGT6, PDE4C, CLN3, FBXO48,
TPTEP1, GABPB2, ZNF397, ZNF670-ZNF695, OPRD1, ZNF37BP, ACSM2B, CRX, ATXN3, RP11-252A24.2, ZNF121, BCAS4, C3orf86P, CEP43, TBC1D32, SLC15A1, SRGAP1, ALPK1, TOR1AIP2, UGT1A1, SLC14A2, NUGGC, CASP8, RP11-749H20.3, MDM4,
ERVW-1, INTS6, LRRC74B, MAB21L3, IYD, CCDC30, HAMP, EYS, C2CD3, DELEC1, GK5, GRAMD4P3, OPRM1, ALG14, CCL28, RP11-286N22.8, ABO, SEC14L6, RP11-849H4.2, AP002962.1, PRRG4, FAM227A, STAG3L3, GTF2IRD2B, PCDHGA8,
CASP10, NCMAP, WHAMMP3, NLRP12, CTD-2554C21.2, ALDH8A1, WFDC1, ITK, ZNF674, FTO, MX2, CRLF3, TSLIG1, GNRHR2, RP11-386I23.1, METTL21A, CATSPER2, AC156455.2, AP4S1, CTC-559E9.6, MGAT4C, ZNF490, NANOG, FAM221A, FBXL20
